nicotinamidase activity
Candida tropicalis MYA-3404, Gene Ontology annotations

Catalysis of the reaction: nicotinamide + H2O = nicotinate + NH4+.

Identifier: GO:0008936
Parent terms: is a amidase activity
Aspect: molecular function
Evidence codes: IEA electronic annotation

Genes annotated directly (1):
- PNC1 (nicotinamidase): enables, IEA
